toll-like receptor 4 signaling pathway
Mus musculus, Gene Ontology annotations

The series of molecular signals initiated by a ligand binding to toll-like receptor 4.

Identifier: GO:0034142
Synonyms: TLR4 signaling pathway; toll-like receptor 4 signalling pathway
Parent terms: is a cell surface toll-like receptor signaling pathway
Child terms with annotated genes: MyD88-dependent toll-like receptor 4 signaling pathway (1); TIRAP-dependent toll-like receptor 4 signaling pathway (1); TRAM-dependent toll-like receptor 4 signaling pathway (3)
Aspect: biological process
Evidence codes: IBA biological aspect of ancestor; IDA direct assay; IEA electronic annotation; IMP mutant phenotype; ISO sequence orthology; ISS sequence or structural similarity

Genes annotated directly (25):
- Ap3b1 (adaptor-related protein complex 3, beta 1 subunit): involved in, IMP (occurs in dendritic cell) PMID:22560444
- C1qtnf4 (C1q and tumor necrosis factor related protein 4): acts upstream of or within, IMP PMID:33080044
- Cd14 (CD14 antigen): involved in, IBA; IEA; ISO
- Chuk (conserved helix-loop-helix ubiquitous kinase): acts upstream of or within, ISO | involved in, ISO
- Ecsit (ECSIT signalling integrator): acts upstream of or within, ISO | involved in, IBA; ISO
- Gusb (glucuronidase, beta): acts upstream of or within, ISS PMID:20018674
- Irak1 (interleukin-1 receptor-associated kinase 1): acts upstream of or within, IDA (occurs in peritoneal macrophage) PMID:10549626 | involved in, IBA
- Irf3 (interferon regulatory factor 3): involved in, IEA; ISO
- Letmd1 (LETM1 domain containing 1): acts upstream of or within, IMP PMID:31980577
- Ly96 (lymphocyte antigen 96): involved in, IMP PMID:24380872; IBA
- Lyn (Lyn proto-oncogene, Src family tyrosine kinase): involved in, IMP PMID:28098138
- Myd88 (myeloid differentiation primary response gene 88): acts upstream of or within, ISO | involved in, IBA; IEA; ISO
- Naglu (alpha-N-acetylglucosaminidase (Sanfilippo disease IIIB)): acts upstream of or within, IMP PMID:29624734
- Nfkbia (nuclear factor of kappa light polypeptide gene enhancer in B cells inhibitor, alpha): acts upstream of or within, IDA (occurs in macrophage) PMID:18261938; ISO | involved in, IEA; ISO
- Nmi (N-myc (and STAT) interactor): involved in, IDA PMID:29038465
- Pik3ap1 (phosphoinositide-3-kinase adaptor protein 1): involved in, IMP PMID:22187458; IMP PMID:22187460
- Rela (Rela proto-oncogene, NFKB subunit): involved in, IEA; ISO
- Ripk2 (receptor (TNFRSF)-interacting serine-threonine kinase 2): acts upstream of or within, IMP (occurs in macrophage) PMID:11894098
- S100a14 (S100 calcium binding protein A14): involved in, IBA; IEA; ISO
- Scimp (SLP adaptor and CSK interacting membrane protein): involved in, IMP PMID:28098138
- Ticam2 (TIR domain containing adaptor molecule 2): acts upstream of or within, ISO | involved in, ISO
- Tirap (toll-interleukin 1 receptor (TIR) domain-containing adaptor protein): acts upstream of or within, ISO | involved in, IMP PMID:11526399; IBA; ISO; ISO PMID:11544529
- Tlr4 (toll-like receptor 4): acts upstream of or within, IDA PMID:25549946; ISO | involved in, IDA PMID:28098138; IBA; IEA; ISO
- Tmem126a (transmembrane protein 126A): acts upstream of or within, IMP PMID:25549946
- Tril (TLR4 interactor with leucine-rich repeats): involved in, IBA; IEA; ISO

Genes annotated directly: acts upstream of or within, ISO (11):
Sqstm1, Znrf1, Gdi1, Rab13, Ywhae, Rnf115, Akt1, Trim32, Tax1bp1, Irak4, Cav1

Genes annotated directly: acts upstream of or within, ISO | involved in, IEA; ISO (6):
Irak2 Map3k7 Tbk1 Ticam1 Traf3 Traf6

Genes annotated directly: involved in, ISO (7):
Oas1a Oas1c Oas1d Oas1e Oas1f Oas1h Tnip3

Further genes annotated to more specific terms (3):
Rab11fip2, Prkce, Lrrfip2
